Organism: Rattus norvegicus
Source: Alliance of Genome Resources disease annotations
Evidence codes: IDA direct assay; IEA electronic annotation; IEP expression pattern; IMP mutant phenotype

Associated genes (63):
- Abcb1a (ATP binding cassette subfamily B member 1A): marker, IEP PMID:15380564
- Abcb1b (ATP-binding cassette, sub-family B member 1B): implicated, IDA PMID:16928449
- Actb (actin, beta): marker, IEP PMID:11226670
- Add1 (adducin 1): marker, IEP PMID:11226670
- Adk (adenosine kinase): marker, IEP PMID:21635241 | marker via orthology, IEA based on ADK (Hsa)
- Agt (angiotensinogen): marker, IEP PMID:22542773
- Ak2 (adenylate kinase 2): marker, IEP PMID:22246993
- Aqp4 (aquaporin 4): implicated via orthology, IEA based on AQP4 (Hsa)
- Avp (arginine vasopressin): implicated, IDA PMID:12438923
- Azgp1 (alpha-2-glycoprotein 1, zinc-binding): marker via orthology, IEA based on AZGP1 (Hsa)
- Cabp1 (calcium binding protein 1): marker, IEP PMID:12941472
- Cacna1a (calcium voltage-gated channel subunit alpha1 A): marker, IEP PMID:10448056
- Casp2 (caspase 2): marker via orthology, IEA based on CASP2 (Hsa)
- Cdc42 (cell division cycle 42): marker, IEP PMID:19700661
- Crh (corticotropin releasing hormone): marker, IEP PMID:9037416
- Crhbp (corticotropin releasing hormone binding protein): marker, IEP PMID:9037416
- Cxcr4 (C-X-C motif chemokine receptor 4): implicated, IMP PMID:28104461
- Cyfip1 (cytoplasmic FMR1 interacting protein 1): marker via orthology, IEA based on CYFIP1 (Hsa) | marker, IEP PMID:26000921
- Dbn1 (drebrin 1): marker, IEP PMID:21240918
- Dcx (doublecortin): marker via orthology, IEA based on DCX (Hsa)
- Dlg4 (discs large MAGUK scaffold protein 4): marker, IEP PMID:11226670
- Dtnbp1 (dystrobrevin binding protein 1): marker via orthology, IEA based on DTNBP1 (Hsa) | marker, IEP PMID:22337344
- Fos (Fos proto-oncogene, AP-1 transcription factor subunit): marker, IEP PMID:33559830
- Foxo3 (forkhead box O3): marker via orthology, IEA based on FOXO3 (Hsa)
- Fyn (FYN proto-oncogene, Src family tyrosine kinase): marker, IEP PMID:11226670
- Gdnf (glial cell derived neurotrophic factor): implicated, IDA PMID:25105891
- Glud1 (glutamate dehydrogenase 1): marker, IEP PMID:18381650
- Glul (glutamate-ammonia ligase): marker via orthology, IEA based on GLUL (Hsa) | implicated via orthology, IEA based on Glul (Mmu) | implicated, IDA PMID:18669513
- Grik5 (glutamate ionotropic receptor kainate type subunit 5): marker, IEP PMID:11226670 | marker via orthology, IEA based on GRIK5 (Hsa)
- Grin2b (glutamate ionotropic receptor NMDA type subunit 2B): marker via orthology, IEA based on GRIN2B (Hsa)
- Grm1 (glutamate metabotropic receptor 1): marker, IEP PMID:11226670
- Hcn1 (hyperpolarization-activated cyclic nucleotide-gated potassium channel 1): marker via orthology, IEA based on HCN1 (Hsa) | marker, IEP PMID:12890777; IEP PMID:21905079
- Hdac2 (histone deacetylase 2): marker via orthology, IEA based on HDAC2 (Hsa)
- Homer1 (homer scaffold protein 1): implicated, IMP PMID:15691715
- Homer2 (homer scaffold protein 2): marker, IEP PMID:18186018
- Kcna1 (potassium voltage-gated channel subfamily A member 1): implicated via orthology, IEA based on Kcna1 (Mmu)
- Kcnab1 (potassium voltage-gated channel subfamily A regulatory beta subunit 1): implicated via orthology, IEA based on KCNAB1 (Hsa)
- Kcnn4 (potassium calcium-activated channel subfamily N member 4): implicated, IMP PMID:25016931
- Map2 (microtubule-associated protein 2): marker, IEP PMID:22265658
- Mapt (microtubule-associated protein tau): implicated via orthology, IEA based on MAPT (Hsa)
- Mbp (myelin basic protein): marker, IEP PMID:23727401
- Mmp9 (matrix metallopeptidase 9): marker via orthology, IEA based on MMP9 (Hsa)
- Mtor (mechanistic target of rapamycin kinase): implicated, IMP PMID:19474323
- Napa (NSF attachment protein alpha): marker via orthology, IEA based on NAPA (Hsa)
- Nos1 (nitric oxide synthase 1): marker, IEP PMID:11226670
- Npy (neuropeptide Y): implicated via orthology, IEA based on NPY (Hsa)
- Npy1r (neuropeptide Y receptor Y1): marker via orthology, IEA based on NPY1R (Hsa)
- Npy2r (neuropeptide Y receptor Y2): marker via orthology, IEA based on NPY2R (Hsa)
- Nsf (N-ethylmaleimide sensitive factor, vesicle fusing ATPase): marker, IEP PMID:11226670
- Ntrk2 (neurotrophic receptor tyrosine kinase 2): marker, IEP PMID:11226670
- Pdyn (prodynorphin): implicated via orthology, IEA based on PDYN (Hsa)
- Pgf (placental growth factor): marker via orthology, IEA based on PGF (Hsa)
- Prickle1 (prickle planar cell polarity protein 1): implicated, IMP PMID:21905079
- Ptprz1 (protein tyrosine phosphatase, receptor type Z1): marker, IEP PMID:11292447
- Rasgrf1 (RAS protein-specific guanine nucleotide-releasing factor 1): marker via orthology, IEA based on RASGRF1 (Hsa)
- Reln (reelin): marker via orthology, IEA based on RELN (Hsa)
- Rgma (repulsive guidance molecule BMP co-receptor a): marker, IEP PMID:25420768
- Shh (sonic hedgehog signaling molecule): marker, IEP PMID:21376786 | marker via orthology, IEA based on SHH (Hsa)
- Slc32a1 (solute carrier family 32 member 1): implicated via orthology, IEA based on Slc32a1 (Mmu)
- Slc6a1 (solute carrier family 6 member 1): marker, IEP PMID:15248296 | marker via orthology, IEA based on SLC6A1 (Hsa)
- Vdac2 (voltage-dependent anion channel 2): marker, IEP PMID:18186018
- Ywhaq (tyrosine 3-monooxygenase/tryptophan 5-monooxygenase activation protein, theta): marker via orthology, IEA based on YWHAQ (Hsa)
- Ywhaz (tyrosine 3-monooxygenase/tryptophan 5-monooxygenase activation protein, zeta): marker via orthology, IEA based on YWHAZ (Hsa)

Further genes annotated to more specific terms (3):
- Cpa6 (carboxypeptidase A6)
- Gal (galanin and GMAP prepropeptide)
- Lgi1 (leucine-rich, glioma inactivated 1)

Disease: temporal lobe epilepsy
A focal epilepsy that is characterized by recurrent, unprovoked focal seizures that originate in the temporal lobe of the brain and last about one or two minutes.
Identifier: DOID:3328
Synonyms: childhood benign psychomotor epilepsy; familial temporal epilepsy; familial temporal lobe epilepsy; lateral temporal epilepsy; temporal lobe epilepsies; TLE
Parent terms: is a focal epilepsy
Child terms with annotated genes: familial temporal lobe epilepsy 1 (1); familial temporal lobe epilepsy 3 (2); familial temporal lobe epilepsy 7 (1); familial temporal lobe epilepsy 5 (1); familial temporal lobe epilepsy 8 (1)
